oxidoreductase activity, acting on the CH-CH group of donors
Escherichia coli K-12, Gene Ontology annotations

Catalysis of an oxidation-reduction (redox) reaction in which a CH-CH group acts as a hydrogen or electron donor and reduces a hydrogen or electron acceptor.

Identifier: GO:0016627
Parent terms: is a oxidoreductase activity
Child terms with annotated genes: succinate dehydrogenase activity (7); dihydroorotate dehydrogenase activity (1); oxidoreductase activity, acting on the CH-CH group of donors, NAD or NADP as acceptor (17); oxidoreductase activity, acting on the CH-CH group of donors, oxygen as acceptor (4); oxidoreductase activity, acting on the CH-CH group of donors, quinone or related compound as acceptor (7); coproporphyrinogen dehydrogenase activity (1); oxidoreductase activity, acting on the CH-CH group of donors, with a flavin as acceptor (4); protoporphyrinogen oxidase activity (1)
Aspect: molecular function
Evidence codes: IEA electronic annotation

Genes annotated directly: enables, IEA (8):
aidB, caiA, fadE, frdA, preA, pyrD, sdhA, ydiO

Further genes annotated to more specific terms (25):
hemG, frdB, dusB, RdsA, tyrA, frdD, hemN, nemA, dusC, sdhC, entA, murB, preT, hemF, frdC, dusA, curA, wecC, yhdH, hcaB, fadH, sdhB, hemW, fabI, cysG
